GO term: omega-hydroxypalmitate O-sinapoyl transferase activity
Species: Arabidopsis thaliana
Database: Gene Ontology annotations
Description: Catalysis of the reaction: sinapoyl-CoA + 16-hydroxypalmitate = coenzyme A + 16-sinapoyloxypalmitate.
Identifier: GO:0102406
Parent terms: is a acyltransferase activity, transferring groups other than amino-acyl groups
Aspect: molecular function
Evidence codes: IEA electronic annotation

Genes annotated directly (1):
- RWP1 (HXXXD-type acyl-transferase family protein): enables, IEA
